Organism: Mus musculus
Source: DoRothEA, low-confidence levels D and E
Confidence scale: A (highest, curated) to E (lowest, predicted from motifs or co-expression)

Confidence D, negative mode of regulation (22):
- Klk1b24 (kallikrein 1-related peptidase b24)
- Klk1b26 (kallikrein 1-related petidase b26)
- Igf1r (insulin-like growth factor I receptor)
- Ar (androgen receptor)
- Klk1b16 (kallikrein 1-related peptidase b16)
- Fos (Fos proto-oncogene, AP-1 transcription factor subunit)
- Klk1b9 (kallikrein 1-related peptidase b9)
- Klk1 (kallikrein 1)
- Klk1b21 (kallikrein 1-related peptidase b21)
- Tmprss2 (transmembrane protease, serine 2)
- Klk1b3 (kallikrein 1-related peptidase b3)
- Klk1b22 (kallikrein 1-related peptidase b22)
- Klk1b11 (kallikrein 1-related peptidase b11)
- Esr1 (estrogen receptor 1 (alpha))
- Klk1b8 (kallikrein 1-related peptidase b8)
- Klk1b1 (kallikrein 1-related peptidase b1)
- Vegfa (vascular endothelial growth factor A)
- Klk1b4 (kallikrein 1-related pepidase b4)
- Ccnd1 (cyclin D1)
- Klk1b27 (kallikrein 1-related peptidase b27)
- Klk1b5 (kallikrein 1-related peptidase b5)
- Six6 (sine oculis-related homeobox 6)

Confidence D, positive mode of regulation (1):
- Actg2 (actin, gamma 2, smooth muscle, enteric)

Transcription factor: Nkx3-1 (NK3 homeobox 1)
